Organism: Homo sapiens
Source: miEAA, GO Annotations indirect mature

microRNAs (13):
- hsa-miR-1262
- hsa-miR-26b-5p
- hsa-miR-3652
- hsa-miR-4430
- hsa-miR-4505
- hsa-miR-4701-3p
- hsa-miR-5589-5p
- hsa-miR-5787
- hsa-miR-6736-5p
- hsa-miR-6760-5p
- hsa-miR-6776-5p
- hsa-miR-6842-3p
- hsa-miR-889-5p

microRNA set: gap junction channel activity involved in atrial cardiac muscle cell-AV node cell electrical coupling (GO:0086076)
